# dUTP catabolic process

Organism: Homo sapiens
Source: Gene Ontology annotations
Aspect: biological process
Evidence codes: IBA biological aspect of ancestor; IEA electronic annotation

The chemical reactions and pathways resulting in the breakdown of dUTP, deoxyuridine (5'-)triphosphate.

Genes annotated directly (2):
- Q6ZN92: involved in, IBA
- DUT (deoxyuridine triphosphatase): involved in, IEA; IBA

Identifier: GO:0046081
Synonyms: dUTP breakdown; dUTP catabolism; dUTP degradation
Parent terms: is a deoxyribonucleoside triphosphate catabolic process; is a pyrimidine deoxyribonucleoside triphosphate catabolic process; is a pyrimidine deoxyribonucleotide catabolic process; is a dUTP metabolic process
